GO term: epidermal growth factor receptor ligand maturation
Species: Sus scrofa
Database: Gene Ontology annotations
Description: Any process leading to the attainment of the full functional capacity of a ligand for an epidermal growth factor receptor. The ligand is functional when it can bind to and activate an epidermal growth factor receptor.
Identifier: GO:0038004
Synonyms: EGFR ligand maturation
Parent terms: is a peptide hormone processing
Aspect: biological process
Evidence codes: IEA electronic annotation

Genes annotated directly (1):
- ADAM10 (ADAM metallopeptidase domain 10): involved in, IEA
